SMAD1 (SMAD family member 1)
Homo sapiens, ChEA3 tissue library, fibroblast

Content: genes co-expressed with the factor in samples of this tissue

Co-expressed genes (300):
LRRC17, NPW, FHL3, IGFBP6, CDO1, MPV17, PSMB1, PYURF, ETHE1, WNT2, UNC50, CNBP, TIMM23, SH3BGRL3, YIF1B, S100A10, NDUFB8, COMMD3, LLNLR-285B5.1, MTRNR2L12, NCBP2AS2, ATRAID, TFG, OST4, MPG,
GUK1, PTN, DGCR6L, PPP1R14A, IFNGR2, INPP1, MRPL55, EMC4, DNPH1, TCN2, YIPF3, PSMD10, RP11-646D13.1, MYD88, STYXL1, DGUOK, CCN2, GLYAT, TMEM205, APRT, CITED4, RTL8C, ATP5PB, LAPTM4A, GGNBP1,
TMEM35A, GSTP1, PSMA1, RASSF2, CDC123, AC104451.2, PRDX5, PPA1, TMEM208, IL15RA, TPST1, YWHAQ, TBCB, SCP2, AKR1A1, GPX4, CH17-13I23.3, NDUFA8, TMSB4X, CD9, HNRNPH2, TMEM14C, PSMA3, CYC1, SFT2D1,
SMIM29, GABARAPL2, PARK7, CST3, HIGD2A, PPT2, NDUFAB1, CARD16, BSCL2, LAMTOR2, KDELR3, MRPL39, NDUFB10, SLC38A5, FAM32A, RNASET2, RAB1A, TCEAL7, EIF4E2, RGCC, DAD1, NAPRT, EDEM2, SIX1, COPE,
RHBDD2, AVPI1, TMEM179B, BDKRB1, FST, PSMB5, RAMP3, DUSP12, SRP9, TXNL1, UQCC4, ZNF706, CPNE1, TGFBI, RBM4, C19orf33, S100A16, TSG101, TRIAP1, TMEM147, TREX1, ATP6AP2, YIF1A, PSMB3, PSMA6,
HARS2, GHITM, CH507-9B2.3, LAMTOR5, UBB, METTL5, RTKN, EMC6, COPS6, CTD-2021K4.1, CAVIN3, GNG5, CUEDC2, SEC13, AP3S1, DAP, CLU, PSMA4, ATP5PF, VSNL1, MRPS26, CLMB, FCGRT, DCTN6, NICOL1,
ARL2, WDR45, NDUFV2, PSMC1P1, LSM10, ATP5F1B, LURAP1L, TSPAN3, OCIAD2, NHP2, S1PR2, CA5BP1, ZNHIT2, DOLK, CCDC51, MRPL22, C18orf32, NTHL1, TMEM126A, RP11-572P18.1, BACC1, SLC67A1, SF3B6, PIGT, MINPP1,
PSMC4, SNRPC, ANXA5, MRFAP1L1, SARAF, GJB2, TMEM9B, PEF1, HOXB6, PDCD6, TMEM39B, ATP5PO, PSMD6, S100A3, MDH1, KRT10, NDUFB4, CSTPP1, TNFRSF19, COPS5, PEBP1, SLC35A1, AMZ2, CTSA, EIF1B,
FLAD1, S100A11, AQP3, MIF, ATP5MC1, CCDC28B, TIMP1, RP13-638C3.6, NDUFS5, WNT16, TPST2, ARPC2, TBCC, MCUB, COX4I1, SUCLA2, WASHC3, SNRPD2, TMEM141, YAE1, TMEM230, MRPL36, NRBF2, SMN1, PSMA7,
LRRC75A, DPCD, KLHL13, NDUFB9, UBL7, F2R, MRPL32, EXOSC4, DPM2, PIGV, LPAR1, NOP10, PPCS, BMS1P4, PSMD4, NDUFS2, SPCS2, CCDC12, CD59, SLC22A16, SKP1, ITM2B, PRAF2, DPAGT1, EPHX4,
TXNDC12, RBP4, MORF4L2, PSMG2, SRP14, ATG3, ACP1, TSPO, AKR7A2, NAAA, DDX5, NBDY, PSMA2, TUBA1A, ZFAND6, MRPL9, CHIC2, MED20, C1orf56, NFE2L2, RAP1B, NDUFA12, MRPS35, SDHB, TTLL1,
PDZD11, MRPL15, METTL23, HOXA2, FAM120AOS, DASS-161H22.6, ATP6V1F, HSPB8, PSME1, JTB, NDUFS4, ABI3, IP6K2, SHISA5, PPIL4, PLK2, PDLIM4, S100A13, GNGT2, RTL8A, PSMD14, LGALS3, PGM5P4, ARF1, AZGP1
